Lymphatic endothelial decidual cells, Placentas
Homo sapiens, singleCellBase

Papers: Single cell transcriptional signatures of the Human placenta in term and preterm parturition
Tissue: Placentas

Markers, PMID 31829938 (5):
CD34, CDH5, EDNRB, PDPN, TIE1
